Organism: Drosophila melanogaster
Source: FlyEnrichr library GO Biological Process 2018
Set type: genes annotated to a Gene Ontology biological process

Genes (17):
- asp (abnormal spindle)
- Bsg (Basigin)
- CG31251 (uncharacterized protein)
- DCTN4-p62 (Dynactin 4, p62 subunit)
- ens (ensconsin)
- jar (jaguar)
- Khc (Kinesin heavy chain)
- klar (klarsicht)
- koi (klaroid)
- Lam (Lamin)
- Lis-1 (Lissencephaly-1)
- msn (misshapen)
- Msp300 (Muscle-specific protein 300 kDa)
- nudC (nudC)
- nudE (nudE)
- ssh (slingshot)
- tacc (transforming acidic coiled-coil protein)

Gene list: nucleus localization (GO:0051647)
